Organism: Mus musculus
Source: miEAA, GO Annotations indirect mature

microRNAs (4):
mmu-miR-590-3p, mmu-miR-5107-5p, mmu-miR-363-5p, mmu-miR-501-5p

microRNA set: telethonin binding (GO:0031433)
